Organism: Homo sapiens
Source: miEAA, NPInter precursor

microRNAs (17):
- hsa-mir-107
- hsa-mir-137
- hsa-mir-148a
- hsa-mir-148b
- hsa-mir-181c
- hsa-mir-181d
- hsa-mir-194-2
- hsa-mir-222
- hsa-mir-29c
- hsa-mir-30c-1
- hsa-mir-32
- hsa-mir-320a
- hsa-mir-411
- hsa-mir-421
- hsa-mir-448
- hsa-mir-6807
- hsa-mir-6838

microRNA set: SFPQ
